# sensitive to magnesium chloride (part 2 of 2)

Organism: Schizosaccharomyces pombe
Source: PomBase single-locus phenotype annotations

A phenotype observed in the vegetative growth phase of the life cycle in which cells show increased sensitivity to magnesium chloride. Cells stop growing (and may die) at a concentration of magnesium chloride that allows wild type cells to grow.

Genes whose perturbation gives this phenotype, continued:
- nvj2 (uncharacterized protein): nvj2delta (deletion, cell growth assay) PMID:37787768
- nxt3: nxt3delta (deletion, cell growth assay) PMID:37787768
- oct1: oct1delta (deletion, cell growth assay) PMID:37787768
- ogm1: ogm1delta (deletion, cell growth assay) PMID:37787768
- ogm4: ogm4delta (deletion, cell growth assay) PMID:37787768
- omh5: omh5delta (deletion, cell growth assay) PMID:37787768
- omh6 (alpha-1,2-mannosyltransferase Omh6): omh6delta (deletion, cell growth assay) PMID:37787768
- osh42: osh42delta (deletion, cell growth assay) PMID:37787768
- otu2: otu2delta (deletion, cell growth assay) PMID:37787768
- pabp (major poly(A) binding protein Pabp/Pab1): pabpdelta (deletion, cell growth assay) PMID:37787768
- pan2: pan2delta (deletion, cell growth assay) PMID:37787768
- pas1: pas1delta (deletion, cell growth assay) PMID:37787768
- pcc1: pcc1delta (deletion, cell growth assay) PMID:37787768
- pck1: pck1delta (deletion, cell growth assay) PMID:37787768
- pdc2: pdc2delta (deletion, cell growth assay) PMID:37787768
- pdi5: pdi5delta (deletion, cell growth assay) PMID:37787768
- pdk1: pdk1delta (deletion, cell growth assay) PMID:37787768
- pef1: pef1delta (deletion, cell growth assay) PMID:37787768
- pep3: pep3delta (deletion, cell growth assay) PMID:37787768
- pet117: pet117delta (deletion, cell growth assay) PMID:37787768
- pfa5: pfa5delta (deletion, cell growth assay) PMID:37787768
- pfd3: pfd3delta (deletion, cell growth assay) PMID:37787768
- pfd4: pfd4delta (deletion, cell growth assay) PMID:37787768
- pfd5: pfd5delta (deletion, cell growth assay) PMID:37787768
- pfd6: pfd6delta (deletion, cell growth assay) PMID:37787768
- pgl1: pgl1delta (deletion, cell growth assay) PMID:37787768
- pha2 (prephenate dehydratase Pha2): pha2delta (deletion, cell growth assay) PMID:37787768
- php3: php3delta (deletion, cell growth assay) PMID:37787768
- php5: php5delta (deletion, cell growth assay) PMID:37787768
- pib2: pib2delta (deletion, cell growth assay) PMID:37787768
- pik3: pik3delta (deletion, cell growth assay) PMID:37787768
- pma2: pma2delta (deletion, cell growth assay) PMID:37787768
- pmp1: pmp1delta (deletion, cell growth assay) PMID:37787768
- pmr1 (P-type calcium transport ATPase Pmr1): pmr1delta (deletion, cell growth assay) PMID:37787768
- pmt3: pmt3delta (deletion, cell growth assay) PMID:37787768
- png1: png1delta (deletion, cell growth assay) PMID:37787768
- pnk1: pnk1delta (deletion, cell growth assay) PMID:37787768
- pof12: pof12delta (deletion, cell growth assay) PMID:37787768
- pof3: pof3delta (deletion, cell growth assay) PMID:37787768
- pom1: pom1delta (deletion, cell growth assay) PMID:37787768; pom1delta (deletion, cell growth assay) PMID:20164182
- pos5: pos5delta (deletion, cell growth assay) PMID:37787768
- ppa2: ppa2delta (deletion, cell growth assay) PMID:37787768
- ppb1: ppb1delta (deletion, cell growth assay) PMID:41203586; ppb1delta (deletion, cell growth assay) PMID:30332655; ppb1delta (deletion, cell growth assay) PMID:19625445
- ppr1: ppr1delta (deletion, cell growth assay) PMID:37787768
- ppr10 (protein Ppr10): ppr10delta (deletion, cell growth assay) PMID:37787768
- ppr3: ppr3delta (deletion, cell growth assay) PMID:37787768
- ppr7: ppr7delta (deletion, cell growth assay) PMID:37787768
- ppr8 (PPR repeat-containing protein Ppr8): ppr8delta (deletion, cell growth assay) PMID:37787768
- pre6: pre6delta (deletion, cell growth assay) PMID:37787768
- pre9 (proteasome core particle subunit alpha 3): pre9delta (deletion, cell growth assay) PMID:37787768
- prf1: prf1delta (deletion, cell growth assay) PMID:37787768
- pro1: pro1delta (deletion, cell growth assay) PMID:37787768
- pro2: pro2delta (deletion, cell growth assay) PMID:37787768
- prt1: prt1delta (deletion, cell growth assay) PMID:37787768
- prz1: prz1delta (deletion, cell growth assay) PMID:37787768
- ptc1: ptc1delta (deletion, cell growth assay) PMID:37787768
- ptc4: ptc4delta (deletion, cell growth assay) PMID:37787768
- puf1: puf1delta (deletion, cell growth assay) PMID:37787768
- pun1: pun1delta (deletion, cell growth assay) PMID:37787768
- pus7: pus7delta (deletion, cell growth assay) PMID:37787768
- pxa1: pxa1delta (deletion, cell growth assay) PMID:37787768
- pxl1: pxl1delta (deletion, cell growth assay) PMID:37787768; pxl1delta (deletion, cell growth assay) PMID:30332655
- pxr1 (PINX1 family ribosome biogenesis protein): pxr1delta (deletion, cell growth assay) PMID:37787768
- pyp1: pyp1delta (deletion, cell growth assay) PMID:37787768
- qcr2: qcr2delta (deletion, cell growth assay) PMID:37787768
- qcr8 (ubiquinol--cytochrome-c reductase subunit Qcr8): qcr8delta (deletion, cell growth assay) PMID:37787768
- rad16: rad16delta (deletion, cell growth assay) PMID:37787768
- rad24: rad24delta (deletion, cell growth assay) PMID:37787768
- rad25: rad25delta (deletion, cell growth assay) PMID:37787768
- rad26: rad26delta (deletion, cell growth assay) PMID:37787768
- rad31: rad31delta (deletion, cell growth assay) PMID:37787768
- rad51: rad51delta (deletion, cell growth assay) PMID:37787768
- rad52: rad52delta (deletion, cell growth assay) PMID:37787768
- rad55 (DNA recombination mediator, RecA family ATPase Rad55/Rhp55): rad55delta (deletion, cell growth assay) PMID:37787768
- rad57: rad57delta (deletion, cell growth assay) PMID:37787768
- raf1: raf1delta (deletion, cell growth assay) PMID:37787768
- rav1: rav1delta (deletion, cell growth assay) PMID:37787768
- rcf2: rcf2delta (deletion, cell growth assay) PMID:37787768
- rcn1: rcn1delta (deletion, cell growth assay) PMID:37787768
- rdp1: rdp1delta (deletion, cell growth assay) PMID:37787768
- red1: red1delta (deletion, cell growth assay) PMID:37787768
- rep2 (transcriptional activator MBF subunit Rep2): rep2delta (deletion, cell growth assay) PMID:37787768
- res2: res2delta (deletion, cell growth assay) PMID:37787768
- rga4: rga4delta (deletion, cell growth assay) PMID:20164182
- rga6: rga6delta (deletion, cell growth assay) PMID:37787768
- rga7: rga7delta (deletion, cell growth assay) PMID:20164182
- rga8: rga8delta (deletion, cell growth assay) PMID:37787768
- rhp14 (DNA repair protein): rhp14delta (deletion, cell growth assay) PMID:37787768
- rhp23: rhp23delta (deletion, cell growth assay) PMID:37787768
- rhp7: rhp7delta (deletion, cell growth assay) PMID:37787768
- rik1: rik1delta (deletion, cell growth assay) PMID:37787768
- rlc1: rlc1delta (deletion, cell growth assay) PMID:37787768
- rok1: rok1delta (deletion, cell growth assay) PMID:37787768
- rox3: rox3delta (deletion, cell growth assay) PMID:37787768
- rpa12: rpa12delta (deletion, cell growth assay) PMID:37787768
- rpa34: rpa34delta (deletion, cell growth assay) PMID:37787768
- rpl1001: rpl1001delta (deletion, cell growth assay) PMID:37787768
- rpl1101: rpl1101delta (deletion, cell growth assay) PMID:37787768
- rpl1102: rpl1102delta (deletion, cell growth assay) PMID:37787768
- rpl1201: rpl1201delta (deletion, cell growth assay) PMID:37787768
- rpl15: rpl15delta (deletion, cell growth assay) PMID:37787768
- rpl1502: rpl1502delta (deletion, cell growth assay) PMID:37787768
- rpl1601: rpl1601delta (deletion, cell growth assay) PMID:37787768
- rpl1602: rpl1602delta (deletion, cell growth assay) PMID:37787768
- rpl1801: rpl1801delta (deletion, cell growth assay) PMID:37787768
- rpl1902: rpl1902delta (deletion, cell growth assay) PMID:37787768
- rpl2001: rpl2001delta (deletion, cell growth assay) PMID:37787768
- rpl2002: rpl2002delta (deletion, cell growth assay) PMID:37787768
- rpl2102: rpl2102delta (deletion, cell growth assay) PMID:37787768
- rpl2402: rpl2402delta (deletion, cell growth assay) PMID:37787768
- rpl2702: rpl2702delta (deletion, cell growth assay) PMID:37787768
- rpl2802: rpl2802delta (deletion, cell growth assay) PMID:37787768
- rpl3202: rpl3202delta (deletion, cell growth assay) PMID:37787768
- rpl3601: rpl3601delta (deletion, cell growth assay) PMID:37787768
- rpl3602 (60S ribosomal protein L36): rpl3602delta (deletion, cell growth assay) PMID:37787768
- rpl3702 (60S ribosomal protein eL37): rpl3702delta (deletion, cell growth assay) PMID:37787768
- rpl3703: rpl3703delta (deletion, cell growth assay) PMID:37787768
- rpl3801: rpl3801delta (deletion, cell growth assay) PMID:37787768
- rpl39: rpl39delta (deletion, cell growth assay) PMID:37787768
- rpl501: rpl501delta (deletion, cell growth assay) PMID:37787768
- rpl702: rpl702delta (deletion, cell growth assay) PMID:37787768
- rpl901: rpl901delta (deletion, cell growth assay) PMID:37787768
- rpm1 (3' ssRNA-specific 3'-to-5' exonuclease): rpm1delta (deletion, cell growth assay) PMID:37787768
- rpm2: rpm2delta (deletion, cell growth assay) PMID:37787768
- rpp101: rpp101delta (deletion, cell growth assay) PMID:37787768
- rpp102: rpp102delta (deletion, cell growth assay) PMID:37787768
- rpp103: rpp103delta (deletion, cell growth assay) PMID:37787768
- rps001 (40S ribosomal protein uS2): rps001delta (deletion, cell growth assay) PMID:37787768
- rps002: rps002delta (deletion, cell growth assay) PMID:37787768
- rps1002: rps1002delta (deletion, cell growth assay) PMID:37787768
- rps1102: rps1102delta (deletion, cell growth assay) PMID:37787768
- rps1201 (40S ribosomal protein eS12): rps1201delta (deletion, cell growth assay) PMID:37787768
- rps1402: rps1402delta (deletion, cell growth assay) PMID:37787768
- rps1501: rps1501delta (deletion, cell growth assay) PMID:37787768
- rps1602: rps1602delta (deletion, cell growth assay) PMID:37787768
- rps1702: rps1702delta (deletion, cell growth assay) PMID:37787768
- rps2201: rps2201delta (deletion, cell growth assay) PMID:37787768
- rps23: rps23delta (deletion, cell growth assay) PMID:37787768
- rps2801: rps2801delta (deletion, cell growth assay) PMID:37787768
- rps2802: rps2802delta (deletion, cell growth assay) PMID:37787768
- rps3001: rps3001delta (deletion, cell growth assay) PMID:37787768
- rps3002: rps3002delta (deletion, cell growth assay) PMID:37787768
- rps401: rps401delta (deletion, cell growth assay) PMID:37787768
- rps502: rps502delta (deletion, cell growth assay) PMID:37787768
- rps602: rps602delta (deletion, cell growth assay) PMID:37787768
- rps801: rps801delta (deletion, cell growth assay) PMID:37787768
- rqh1: rqh1delta (deletion, cell growth assay) PMID:37787768
- rqt2: rqt2delta (deletion, cell growth assay) PMID:37787768
- rrp17: rrp17delta (deletion, cell growth assay) PMID:37787768
- rsa1: rsa1delta (deletion, cell growth assay) PMID:37787768
- rsa3: rsa3delta (deletion, cell growth assay) PMID:37787768
- rsc1: rsc1delta (deletion, cell growth assay) PMID:37787768
- rsc4 (RSC complex bromodomain subunit Rsc4): rsc4delta (deletion, cell growth assay) PMID:37787768
- rsv1: rsv1delta (deletion, cell growth assay) PMID:37787768
- rsv2: rsv2delta (deletion, cell growth assay) PMID:37787768
- rxt2: rxt2delta (deletion, cell growth assay) PMID:37787768
- ryh1 (Rab family GTPase Ryh1): ryh1delta (deletion, cell growth assay) PMID:37787768
- saf5: saf5delta (deletion, cell growth assay) PMID:37787768
- sal3: sal3delta (deletion, cell growth assay) PMID:37787768
- sap14: sap14delta (deletion, cell growth assay) PMID:37787768
- sbh1: sbh1delta (deletion, cell growth assay) PMID:37787768
- scs7: scs7delta (deletion, cell growth assay) PMID:37787768
- sdc1: sdc1delta (deletion, cell growth assay) PMID:37787768
- sdg1: sdg1delta (deletion, cell growth assay) PMID:37787768
- sdo1: sdo1delta (deletion, cell growth assay) PMID:37787768
- sec28: sec28delta (deletion, cell growth assay) PMID:37787768
- sec6102: ssh1delta (deletion, cell growth assay) PMID:37787768
- sec65: sec65delta (deletion, cell growth assay) PMID:37787768
- sec67: sec67delta (deletion, cell growth assay) PMID:37787768
- sen1: sen1delta (deletion, cell growth assay) PMID:37787768
- sep1: sep1delta (deletion, cell growth assay) PMID:37787768
- set1: set1delta (deletion, cell growth assay) PMID:37787768
- sft1: sft1delta (deletion, cell growth assay) PMID:37787768
- sft2: sft2delta (deletion, cell growth assay) PMID:37787768
- sgf11: sgf11delta (deletion, cell growth assay) PMID:37787768
- sgf29: sgf29delta (deletion, cell growth assay) PMID:37787768
- sgf73: sgf73delta (deletion, cell growth assay) PMID:37787768
- sgp1: sgp1delta (deletion, cell growth assay) PMID:37787768
- shm1: shm1delta (deletion, cell growth assay) PMID:37787768
- sip1 (Pof6-interacting protein Sip1 AP-1 accessory protein): sip1delta (deletion, cell growth assay) PMID:37787768
- sir1: sir1delta (deletion, cell growth assay) PMID:37787768
- ski2: ski2delta (deletion, cell growth assay) PMID:37787768
- smd3: smd3delta (deletion, cell growth assay) PMID:37787768
- smp4: smp4delta (deletion, cell growth assay) PMID:37787768
- sno1: sno1delta (deletion, cell growth assay) PMID:37787768
- snx12: snx12delta (deletion, cell growth assay) PMID:37787768
- snz1 (pyridoxal 5'-phosphate synthase (glutamine hydrolyzing)): snz1delta (deletion, cell growth assay) PMID:37787768
- sod2: sod2delta (deletion, cell growth assay) PMID:37787768
- spa2: spa2delta (deletion, cell growth assay) PMID:37787768
- spc1: spc1delta (deletion, cell growth assay) PMID:37787768
- spc19: spc19delta (deletion, cell growth assay) PMID:37787768
- spc34: spc34delta (deletion, cell growth assay) PMID:37787768
- spe1: spe1delta (deletion, cell growth assay) PMID:37787768
- spe2: spe2delta (deletion, cell growth assay) PMID:37787768
- spf1: spf1delta (deletion, cell growth assay) PMID:37787768
- SPOM_SPAC1039.08: soa1delta (deletion, cell growth assay) PMID:37787768
- SPOM_SPAC12B10.01C: hul6delta (deletion, cell growth assay) PMID:37787768
- SPOM_SPAC13C5.05C: SPAC13C5.05cdelta (deletion, cell growth assay) PMID:37787768
- SPOM_SPAC1782.02C: SPAC1782.02cdelta (deletion, cell growth assay) PMID:37787768
- SPOM_SPAC1805.14: SPAC1805.14delta (deletion, cell growth assay) PMID:37787768
- SPOM_SPAC186.07C: SPAC186.07cdelta (deletion, cell growth assay) PMID:37787768
- SPOM_SPAC1B3.20: SPAC1B3.20delta (deletion, cell growth assay) PMID:37787768
- SPOM_SPAC1F12.10C: SPAC1F12.10cdelta (deletion, cell growth assay) PMID:37787768
- SPOM_SPAC227.17C: rea1delta (deletion, cell growth assay) PMID:37787768
- SPOM_SPAC24B11.07C: SPAC24B11.07cdelta (deletion, cell growth assay) PMID:37787768
- SPOM_SPAC24H6.13: SPAC24H6.13delta (deletion, cell growth assay) PMID:37787768
- SPOM_SPAC27E2.03C: ola1delta (deletion, cell growth assay) PMID:37787768
- SPOM_SPAC4A8.06C: SPAC4A8.06cdelta (deletion, cell growth assay) PMID:37787768
- SPOM_SPAC56E4.03: SPAC56E4.03delta (deletion, cell growth assay) PMID:37787768
- SPOM_SPAC607.02C (uncharacterized protein): SPAC607.02cdelta (deletion, cell growth assay) PMID:37787768
- SPOM_SPAC683.03: SPAC683.03delta (deletion, cell growth assay) PMID:37787768
- SPOM_SPAC824.09C: age1delta (deletion, cell growth assay) PMID:37787768
- SPOM_SPAC8E11.05C: laa2delta (deletion, cell growth assay) PMID:37787768
- SPOM_SPAP27G11.14C: SPAP27G11.14cdelta (deletion, cell growth assay) PMID:37787768
- SPOM_SPAP8A3.07C: aro3delta (deletion, cell growth assay) PMID:37787768
- SPOM_SPBC1604.03C (uncharacterized protein): SPBC1604.03cdelta (deletion, cell growth assay) PMID:37787768
- SPOM_SPBC1604.04: SPBC1604.04delta (deletion, cell growth assay) PMID:37787768
- SPOM_SPBC16H5.08C: SPBC16H5.08cdelta (deletion, cell growth assay) PMID:37787768
- SPOM_SPBC1703.13C (inorganic phosphate transporter): mir1delta (deletion, cell growth assay) PMID:37787768
- SPOM_SPBC1778.09: SPBC1778.09delta (deletion, cell growth assay) PMID:37787768
- SPOM_SPBC17A3.05C: SPBC17A3.05cdelta (deletion, cell growth assay) PMID:37787768
- SPOM_SPBC17A3.06: SPBC17A3.06delta (deletion, cell growth assay) PMID:37787768
- SPOM_SPBC1861.05: SPBC1861.05delta (deletion, cell growth assay) PMID:37787768
- SPOM_SPBC18E5.08: SPBC18E5.08delta (deletion, cell growth assay) PMID:37787768
- SPOM_SPBC18E5.14C: SPBC18E5.14cdelta (deletion, cell growth assay) PMID:37787768
- SPOM_SPBC1A4.04: SPBC1A4.04delta (deletion, cell growth assay) PMID:37787768
- SPOM_SPBC23G7.10C: SPBC23G7.10cdelta (deletion, cell growth assay) PMID:37787768
- SPOM_SPBC365.16: SPBC365.16delta (deletion, cell growth assay) PMID:37787768
- SPOM_SPBC651.04: SPBC651.04delta (deletion, cell growth assay) PMID:37787768
- SPOM_SPBC713.07C (polyphosphatase): SPBC713.07cdelta (deletion, cell growth assay) PMID:37787768
- SPOM_SPBC800.12C: SPBC800.12cdelta (deletion, cell growth assay) PMID:37787768
- SPOM_SPBP23A10.17: SPBP23A10.17delta (deletion, cell growth assay) PMID:37787768
- SPOM_SPCC126.08C: SPCC126.08cdelta (deletion, cell growth assay) PMID:37787768
- SPOM_SPCC18.17C: hsm3delta (deletion, cell growth assay) PMID:37787768
- SPOM_SPCC594.04C: SPCC594.04cdelta (deletion, cell growth assay) PMID:37787768
- SPOM_SPCC613.03: ssp120delta (deletion, cell growth assay) PMID:37787768; ssp120delta (deletion, cell growth assay) PMID:41203586
- SPOM_SPCC825.01: SPCC825.01delta (deletion, cell growth assay) PMID:37787768
- spt6: spt6delta (deletion, cell growth assay) PMID:37787768
- spt8: sep9-307 (partial_nucleotide_deletion, Not assayed or wild type, cell growth assay) PMID:10392445
- sre2: sre2delta (deletion, cell growth assay) PMID:37787768
- srm1: srm1delta (deletion, cell growth assay) PMID:37787768
- sro7: sro7delta (deletion, cell growth assay) PMID:37787768
- srp40: srp40delta (deletion, cell growth assay) PMID:37787768
- ssn6: ssn6delta (deletion, cell growth assay) PMID:37787768
- ssr4: ssr4delta (deletion, cell growth assay) PMID:37787768
- ssu72: ssu72delta (deletion, cell growth assay) PMID:37787768
- sti1: sti1delta (deletion, cell growth assay) PMID:37787768
- sua1: sua1delta (deletion, cell growth assay) PMID:37787768
- sur2: sur2delta (deletion, cell growth assay) PMID:37787768
- sus1: sus1delta (deletion, cell growth assay) PMID:37787768
- svf1: svf1delta (deletion, cell growth assay) PMID:37787768
- swd1: swd1delta (deletion, cell growth assay) PMID:37787768
- swd22: swd22delta (deletion, cell growth assay) PMID:37787768
- swd3 (Set1C complex WD repeat protein Swd3): swd3delta (deletion, cell growth assay) PMID:37787768
- swi3: swi3delta (deletion, cell growth assay) PMID:37787768
- tah18: tah18delta (deletion, cell growth assay) PMID:37787768
- tam6: dmo2delta (deletion, cell growth assay) PMID:37787768
- tcb3: tcb3delta (deletion, cell growth assay) PMID:37787768
- tea2: tea2delta (deletion, cell growth assay) PMID:37787768
- thf1: thf1delta (deletion, cell growth assay) PMID:37787768
- thi1: thi1delta (deletion, cell growth assay) PMID:37787768
- thi201: thi201delta (deletion, cell growth assay) PMID:37787768
- thi4: thi4delta (deletion, cell growth assay) PMID:37787768
- tho5: tho5delta (deletion, cell growth assay) PMID:37787768
- tit1: tit1delta (deletion, cell growth assay) PMID:37787768
- tlg2: tlg2delta (deletion, cell growth assay) PMID:37787768
- tma23: tma23delta (deletion, cell growth assay) PMID:37787768
- toe1 (protein toe1): toe1delta (deletion, cell growth assay) PMID:37787768
- toe4: toe4delta (deletion, cell growth assay) PMID:37787768
- tom7 (mitochondrial TOM complex subunit Tom7): tom7delta (deletion, cell growth assay) PMID:37787768
- tor1: tor1delta (deletion, cell growth assay) PMID:37787768
- tpp1: tpp1delta (deletion, cell growth assay) PMID:37787768
- tpr1: tpr1delta (deletion, cell growth assay) PMID:37787768
- trm5: trm5delta (deletion, cell growth assay) PMID:37787768
- trm734: trm734delta (deletion, cell growth assay) PMID:37787768
- trs8502: trs8502delta (deletion, cell growth assay) PMID:37787768
- trx2: trx2delta (deletion, cell growth assay) PMID:37787768
- tsr401 (20S rRNA accumulation protein 4): tsr401delta (deletion, cell growth assay) PMID:37787768
- tup12: tup12delta (deletion, cell growth assay) PMID:37787768
- uap1: uap1delta (deletion, cell growth assay) PMID:37787768
- uba42: uba42delta (deletion, cell growth assay) PMID:37787768
- ubc12: ubc12delta (deletion, cell growth assay) PMID:37787768
- ubi1: ubi1delta (deletion, cell growth assay) PMID:37787768
- ubp16: ubp16delta (deletion, cell growth assay) PMID:37787768
- ubp4: ubp4delta (deletion, cell growth assay) PMID:37787768
- ubp8: ubp8delta (deletion, cell growth assay) PMID:37787768
- ubr1: ubr1delta (deletion, cell growth assay) PMID:37787768
- ubx2 (UBX domain protein Ubx2): ubx2delta (deletion, cell growth assay) PMID:37787768
- ubx4: ubx4delta (deletion, cell growth assay) PMID:37787768
- uge1: uge1delta (deletion, cell growth assay) PMID:37787768
- ura1: ura1delta (deletion, cell growth assay) PMID:37787768
- ura2: ura2delta (deletion, cell growth assay) PMID:37787768
- ura5: ura5delta (deletion, cell growth assay) PMID:37787768
- uri1: uri1delta (deletion, cell growth assay) PMID:37787768
- uro1 (uricase): uro1delta (deletion, cell growth assay) PMID:37787768
- usp102: usp102delta (deletion, cell growth assay) PMID:37787768
- utp502: utp502delta (deletion, cell growth assay) PMID:37787768
- vas2: vas2delta (deletion, cell growth assay) PMID:37787768
- vps11: vps11delta (deletion, cell growth assay) PMID:37787768
- vps17: vps17delta (deletion, cell growth assay) PMID:37787768
- vps25: vps25delta (deletion, cell growth assay) PMID:37787768
- vps3: vps3delta (deletion, cell growth assay) PMID:37787768
- vps35: vps35delta (deletion, cell growth assay) PMID:37787768
- vps38 (phophatidylinositol 3-kinase complex subunit Vps38): vps38delta (deletion, cell growth assay) PMID:37787768
- vps41: vps41delta (deletion, cell growth assay) PMID:37787768
- vps45: vps45delta (deletion, cell growth assay) PMID:37787768
- vps66: vps66delta (deletion, cell growth assay) PMID:37787768
- vps901: vps901delta (deletion, cell growth assay) PMID:37787768
- vtc4: vtc4delta (deletion, cell growth assay) PMID:37787768
- wbp4: wbp4delta (deletion, cell growth assay) PMID:37787768
- win1: win1delta (deletion, cell growth assay) PMID:37787768
- wis1: wis1delta (deletion, cell growth assay) PMID:37787768
- wis2: wis2delta (deletion, cell growth assay) PMID:37787768
- wsp1: wsp1delta (deletion, cell growth assay) PMID:37787768
- yam8 (plasma membrane stretch-activated calcium ion channel Yam8): yam8delta (deletion, cell growth assay) PMID:37787768
- yar1: yar1delta (deletion, cell growth assay) PMID:37787768
- ypa1: ypa1delta (deletion, cell growth assay) PMID:37787768
- zip1 (DNA-binding transcription factor Zip1): zip1delta (deletion, cell growth assay) PMID:37787768
- zrg17: zrg17delta (deletion, cell growth assay) PMID:37787768
- zrt1: zrt1delta (deletion, cell growth assay) PMID:37787768

Identifier: FYPO:0006836
Synonyms: hypersensitive to magnesium chloride; sensitive to magnesium chloride during vegetative growth; sensitive to MgCl2
Parent terms: is a increased sensitivity to chemical during vegetative growth
